Relations of Homo sapiens CTNS in curated interaction databases, through Pathway Commons

CTNS interacts with GNMT (IntAct/BioGRID) [PMID 32296183]; RIGI (BioGRID) [PMID 32513696].